Organism: Aspergillus nidulans FGSC A4
Source: Gene Ontology annotations
Aspect: molecular function
Evidence codes: IBA biological aspect of ancestor

Genes annotated directly (1):
- ANIA_01751 (tRNA methyltransferase TRM7): enables, IBA

GO term: tRNA (cytidine(34)-2'-O-ribose)-methyltransferase activity
Catalysis of the reaction: cytidine(34) in tRNA + S-adenosyl-L-methionine = 2'-O-methylcytidine(34) in tRNA + H+ + S-adenosyl-L-homocysteine.
Identifier: GO:0141098
Synonyms: tRNA (cytidine 34-2'-O)-methyltransferase activity; tRNA (cytidine(34)-2'-O)-methyltransferase activity
Parent terms: is a tRNA (cytidine) methyltransferase activity
